# Chronic atypical neutrophilic dermatosis with lipodystrophy and elevated temperature

Organism: Homo sapiens
Source: Enrichr library Rare Diseases AutoRIF ARCHS4 Predictions
Set type: genes associated with a disease
Resource: https://amp.pharm.mssm.edu/geneshot/

Genes (200):
IL10, SIGLEC9, THEMIS2, FERMT3, DHX58, TLR2, CD68, PLA2G7, LPXN, TRIM22, CD14, CD83, RELB, CD84, NPL, TICAM1, RNF19B, PLEKHO2, OAS3, CD40, PLSCR1, IL15RA, CTSH, SOD2, CXCL16,
HLA-DRB1, HCLS1, IFIT2, CAPG, UNC93B1, TYMP, CASP4, C3AR1, SAMSN1, AOAH, ADORA2A, GPR84, CASP1, OAS2, TBXAS1, ADA2, ADGRE2, ARPC1B, CTSZ, IRAK2, SQOR, HLA-DPB1, CCR1, CCL2, CTSL,
SLAMF8, ZC3H12A, SLC43A2, PARP12, CD4, FTL, RAB7B, VAMP8, TYROBP, CD48, LAPTM5, LYN, CCL3, TAP1, NINJ1, SPHK1, NR1H3, GBP2, OAS1, PSAP, LGALS9, CYBB, MS4A4A, PSTPIP2, IFI30,
LCP2, SOCS1, ICAM1, STX11, TNFAIP8, OSCAR, LILRB5, IRF7, PLAUR, IFI35, LAP3, VSIG4, MMP19, TNFAIP2, ISG20, TFEC, OASL, ACP5, TOM1, IFIT3, P2RY6, MX1, SLC2A6, LILRB2, GBP1,
CD86, PILRA, PSMB10, IFIH1, SERPINB2, PARP14, LILRB1, C1QA, MYO1G, IL27, MSC, PIK3R5, IRF1, TMEM106A, CD53, TNFRSF1B, ADPRH, HLA-DMA, C1QC, PFKFB3, CCR5, PIK3AP1, EMILIN2, LITAF, AIF1,
FLVCR2, SOCS3, GM2A, LAIR1, DTX3L, VAV1, IL10RA, NFKBIE, MAP3K8, MS4A7, NCKAP1L, AMPD3, CSF1R, PSME2, RSAD2, CD274, PLEK, EPSTI1, KMO, CXCL3, SLC15A3, BCL3, NEURL3, TRAF1, LGMN,
IL1B, LILRB4, NFKB1, LACTB, BCL2A1, CCRL2, TNFRSF14, GBP4, MMP9, NFKB2, SLAMF7, NIPAL4, NOD2, CD80, TNIP1, CTSS, TNIP3, SIGLEC1, APOL3, C5AR1, RNASE1, CREG1, MX2, SLAMF1, RHOG,
CXCL11, TNFSF13, LY96, SCPEP1, MAN2B1, EHD1, BATF, HCK, ACOD1, CCL3L3, CTSB, FOLR2, STAB1, FCER1G, CMKLR1, FCGRT, DRAM1, NPC2, IRF5, IL1RN, FPR3, GPR132, IRF9, CMPK2, GRN
